# autosomal recessive nonsyndromic hearing loss 98

Organism: Homo sapiens
Source: GenCC gene-disease validity submissions

Genes (1):
- TSPEAR (thrombospondin type laminin G domain and EAR repeats): limited (autosomal recessive, Ambry Genetics); limited (autosomal recessive, Labcorp Genetics (formerly Invitae)) PMID:22678063 PMID:26969326; limited (autosomal recessive, PanelApp Australia) PMID:27736875 PMID:30046887

Identifier: MONDO:0013929
